Gene set: Nucleus of the solitary tract, gelatinous part
Species: Mus musculus (genes given as human orthologs)
Database: Harmonizome dataset Allen Brain Atlas Adult Mouse Brain Tissue Gene Expression Profiles
Set type: tissue
Association: gene-tissue associations by differential expression of gene across tissues
Measurement: gene expression by in situ hybridization

High expression (1034):
GABRR2, ADSS2, SLC35B1, SLC30A7, TM9SF2, RS1, PSEN1, WFIKKN1, ASB2, HOXA2, LHFPL2, EIF3H, BTRC, NFATC2IP, EID1, TASL, ACAT1, ANKRD61, LEPROT, PAX4, DCDC1, KCNA5, PRKAR1B, OR51T1, MGRN1,
TMOD3, EVX1, NCAPH2, NPFF, PTCRA, ZNF704, BIVM, PDE3B, HDDC3, AKR1B1, EIF2S3, MAD1L1, HMOX1, NSDHL, SPINT4, TAGLN2, DLL4, INMT, COL8A1, PNMA8B, MKKS, PAM, ANKS3, OR10C1, HAUS1,
PACSIN3, MIER3, LASP1, FIMP1, UQCRFS1, XKR5, SMIM23, ARID5B, ABHD8, PRPF3, TMX1, ACACA, FZD10, DPY30, MITF, ARHGEF10L, PTBP2, ZFTRAF1, SHOC2, CELSR1, LCN6, RHBDF1, NOP10, SERAC1, RBMS3,
MCTS1, MARS1, TYW3, ZNF251, MFAP5, ACSL3, PANX1, SARAF, ATP13A2, LRRC47, TGFB1, NACC1, BHMT2, ZNF846, TMEM120A, USP29, ARRB2, KRT35, CAPN7, NTRK1, LRRIQ4, ZBTB4, ASAH1, HMGB4, UGT1A6,
LRRC34, ANKRD6, MISO1, ELF3, TAFAZZIN, SLC49A4, UQCC6, DRAP1, SLC22A17, WDFY3, SCAP, PCSK4, CFDP1, ADORA3, FAM227A, PRSS38, GATAD1, A4GALT, KDM2A, SEMA6D, WT1, VEGFB, GREM2, PUS7, LRCH2,
RAB29, NPR3, C1GALT1C1, MRTO4, FECH, NICN1, SUPT16H, POR, HYPK, PIK3C3, FAAP100, RNF215, PKD1L2, LAX1, ZFX, MAST2, F11R, GYG1, HDHD3, EIF3K, SUDS3, LRP1B, GAL3ST2, RAB2A, MGAM,
NSD2, TAF7L, FAM53C, RGN, VRTN, RBM47, CLDND1, MYOT, PAFAH1B3, RIT2, HEXB, SEH1L, CCDC154, RLIG1, NMU, DCHS1, DNAAF9, GREB1L, DDRGK1, LRP5, PIGX, USP22, PSMF1, RACK1, TXN,
AGTPBP1, RPL23, FASN, SCN9A, STAR, ACIN1, COG5, TIMM8B, ALMS1, GFRAL, MAP4K2, PLEKHM1, PTOV1, SELENON, PHLPP2, DSC2, WDR20, LZTFL1, MFSD12, PRORP, PQBP1, CCDC90B, FASTKD2, PTGR2, SLC5A9,
HAUS6, SLURP1, UBE2Z, TADA2B, NRSN1, SYF2, TRMT112, CHM, RMDN1, NT5M, RCAN3, FBXL19, DCAF11, B4GALNT2, RASGRP3, UAP1, PPFIBP2, ZIC3, CNGB3, CADM1, PLEKHA3, METTL27, APCS, UCHL1, IFT74,
FOXI2, TMPRSS11F, HMX3, FAN1, SPTSSA, REM1, CTRL, ACP1, EMC8, JADE2, ZNF786, HEXA, GCC1, OR10Q1, OAT, CTNNBIP1, UBL4A, LRRC8E, LCN10, FDPS, ZNF827, CLPTM1, NODAL, LGALS4, CLINT1,
VPS35, CACUL1, B3GAT3, VWA8, VPS37B, LEMD3, STX2, RPSA, UBFD1, ELAVL1, IPO8, MSMO1, CD3E, PHF6, NRSN2, ADPRH, NXF1, BICD1, CFAP36, ITPRIP, RTL5, GSTM2, ATF4, TMEM201, LIN7C,
SNTG1, NRL, MARCHF10, KLHL25, GPER1, SMG7, HPRT1, CACNA2D2, AP1M1, NTRK3, SAXO1, AICDA, ZMYM4, TSC1, SRI, GAS2L1, DNTT, DCUN1D4, GHR, GARNL3, LRRC52, SLC39A9, CCL11, AZIN2, POMGNT2,
NDST2, WIPI2, POLR3E, IFT27, ADH5, TNFSF8, CATSPER1, UBAP2, APOA5, SAMHD1, NFRKB, ARTN, SLC23A3, SCGN, GANAB, GPR153, TTC34, LMX1A, PLIN2, SCAPER, ATP9B, ZNF235, LY6G6C, CPA4, VSIG1,
CHCHD1, CCDC38, IHO1, SH3RF3, POLR2M, PCDHGB1, SDR16C5, IFT81, SYNJ2BP, GPR101, FUNDC1, LIN9, DDX11, BEST1, CHCHD4, IFNE, FXYD6, BPIFA3, RBFA, HMX1, GKAP1, MRPL22, RRM2B, ZNF628, PODXL2,
CPSF2, TRRAP, GLIPR2, SNX14, ARHGEF16, ZC3H12C, FBXO7, TRIM66, GSTO2, OXLD1, KLB, TMTC3, TAAR5, PADI1, GRB2, NEK9, TAMM41, SALL3, WDR70, CKAP2L, AIFM2, CRK, AOC2, TOR1AIP1, SPIN1,
ATP10B, EP300, TNPO3, CHID1, MPHOSPH8, BBS1, LRRC72, AVIL, LRRC58, RAB28, VWA3B, MAPK11, UBE2L3, CST3, ANAPC5, MOCOS, ZNF865, TMEM192, KLHDC2, C12orf56, HYAL2, DNAH6, SOX9, KCP, TARM1,
UQCRC2, MSL1, SSB, NRP2, FAM170A, SNAP23, SLC35D1, TBATA, RUVBL1, KLKB1, PARD6B, ARFGEF2, FSAF1, NAP1L5, TGFB2, ANTKMT, HM13, GLT1D1, PATE2, OLIG3, ZNF142, CISD3, CIMAP1A, PTDSS1, FLNA,
PARN, TMEM43, PRMT9, NDUFC1, METTL16, BSDC1, ANGPTL2, IGFBP3, SPATA24, PTX4, PSMB7, SREBF1, UAP1L1, MAST4, CLEC1A, TMC7, FZD8, KLHDC10, ZNF382, MUL1, SFXN4, BARX1, GOLM2, CEP164, RASGRF1,
ALX1, SLC4A2, CLUH, SLC24A4, GEMIN5, HIGD1A, KCNH2, ZNF750, KIF5B, RAB22A, BMP2, WRNIP1, CCDC43, THEMIS, A2M, TBX10, ZC3HAV1L, FAM217A, ATP6V1F, TBX6, SYCE2, GABRB1, CST7, UTP14A, IQCJ,
CHRNB1, ALKBH2, WSB1, COPS6, ID1, PIK3AP1, BORCS8, MTHFD2L, ZFHX4, ARFGEF3, CD80, ZNF616, CD200, MGAT4B, UBE2E2, PLEKHB2, CLEC4D, RNF168, PIDD1, KRT32, GPI, MET, MYO7A, POLDIP2, NAA50,
TSHB, CAPN1, MFRP, GPATCH11, ETV3, GPRIN2, ANGPT1, SNX3, CLTC, POU4F2, ZNF341, LRRC8C, ADGRG4, RAB3GAP2, RBPMS2, CLASP2, CELF4, TMED5, SEPTIN1, TMEM50A, RGS17, DPYSL2, C11orf97, JPT1, C1QTNF9B,
ADAMTS6, AIF1, RABGAP1, EEF1AKMT1, ZNF516, ADAP2, ELAPOR2, FZD4, FUT4, WDR77, KCTD2, ZNF773, NPRL3, SLC7A1, SMARCAL1, KIF9, LAMC3, FXYD1, MYRFL, FMN1, TMEM37, DCAF4, TAFA5, CLEC10A, MID1IP1,
C18orf32, WDR73, MIP, TCFL5, SIGLEC9, SST, PRDM14, ZBTB42, RBL1, KCNJ14, TBX20, TMEM202, IRAK4, SIN3A, USP49, UTRN, HMGCLL1, GAB1, KIRREL2, JAG2, RHPN2, NUDT18, AKAP3, NPFFR2, MSRB3,
HIGD2A, LAMA1, C1orf159, EIF3J, TSTD2, FARSA, FOXO4, TMEM250, XPNPEP2, TXNRD3, SNRNP40, KMT2A, DGKQ, TSPAN31, SNX10, TBX21, OR7A17, GNG10, LY6G6D, FAM174A, SNAPC1, MFSD11, TRPV1, KNL1, HIF1A,
KLHL14, HYKK, CYTH4, ARMCX5, ELF4, COL25A1, BRCC3, EIF4EBP3, IL10RB, ALKBH5, LYRM4, POLD4, PEX11B, RPS26, PATL2, COMMD8, CTDP1, NUP133, MAD2L1BP, TRAPPC8, SENP7, AURKAIP1, AMN1, ALDH1B1, RRP15,
IQCH, EGFL8, TMCO1, LCMT2, SPEN, GNS, BRSK1, TBC1D1, PACRG, ANXA6, ARHGAP44, LINGO4, APOOL, TBX4, ABHD17A, POU2AF2, ZBTB24, DUSP28, COG7, IZUMO1R, NPLOC4, DYDC2, LRRC63, EIF2B3, YTHDC2,
NDUFAF1, PIM2, NIPSNAP1, DEFB116, SPMAP2, EMILIN3, EMD, S1PR3, HOXB5, EMC10, RBL2, UTS2B, KCTD20, MRPS25, GIMAP8, AP3B2, CCNA2, F13A1, SYCP3, MKNK2, CEP68, GABPA, MYF5, CDC16, ZC3H7B,
ZNF106, NIF3L1, IFTAP, NME4, RPN1, KLK14, YJU2B, SNX32, AP2A2, ART3, INTS11, FOXN4, RNF217, BPNT2, HELZ, ACBD4, VPS35L, SLC35E3, SRP68, AFDN, SPAST, PMEPA1, TTC33, FKBP7, RUSF1,
GLB1L, FOXK2, UFL1, HADHB, GORASP1, TRPM8, NKAIN3, TUBB1, GRB14, DBI, CFAP69, CANT1, CREBL2, RAP1B, ITGA10, GTF2F1, UBXN7, SIGLEC1, ADAM9, CEPT1, STIP1, WWOX, PDIA4, KL, ONECUT2,
IP6K1, PREB, CTNNA3, PCDHGA1, SERPINA3, RPL4, TM9SF4, STX16, DCUN1D5, TM2D2, AURKA, IDO1, NUDT14, FAU, SUPT3H, SPACA7, GAN, PSMD13, FAM81B, PRDX5, FLOT2, C20orf141, FEM1B, MPP1, RGS10,
IL4I1, CBL, VGLL2, PIGG, SRSF2, CSGALNACT2, ATE1, KANSL3, FADS2, NDUFA10, NDUFA8, GEMIN4, DRAXIN, PHF13, PSMB6, HTATIP2, SPOPL, JKAMP, DAO, LRPAP1, SCG5, NUS1, PARVA, PACC1, AZI2,
TBPL2, ATF3, FGF17, GPSM3, PSME2, NSUN6, MAP6D1, PRELP, STK38L, AGR2, EXOG, PRPH2, ADPRHL1, TMEM126A, FBXO36, MRPL10, FANCA, PPP2R3C, CDC5L, MRPL35, HPS6, S100A10, EVL, TMEM67, SRPK1,
NNAT, OPHN1, AK9, CAPRIN2, EMP2, SPINT2, FGFR4, GDF10, KAT5, CCER1, FOXP4, RBBP5, RGSL1, ZSCAN26, ZBTB49, SCN7A, LMOD3, NEURL4, MAVS, MARCHF7, HPX, GATA1, GBGT1, KLC4, NUDT11,
ALOX5, CDH2, SERPINB12, TMT1A, MSH5, GPR87, ZNF174, YWHAZ, HYLS1, MGAT2, UPF3A, ABCB11, LOC728392, CFAP65, ZNF567, PBDC1, HPCAL1, LSMEM1, L3MBTL3, CREBRF, ADAMTS10, TTC16, PEX26, RIN3, BEND5,
NDRG2, MOV10L1, ISLR, GNAI3, LCN9, AHCTF1, NUP98, SH2D1A, SUOX, AWAT1, SLC13A4, PEPD, KRTAP15-1, ATP1B4, SMO, PLEKHM2, PLEKHN1, FIGNL1, SMG1, SCAMP3, UHMK1, TAAR9, KLF1, RAB7A, SGK1,
RBIS, CLK2, NLGN2, ALDH1A3, IDUA, GNRHR, STK36, TLE6, PSMD1, CEP57, TRABD, INSIG1, LRRC27, HOXA5, PRKAR1A, RPUSD4, UBE3C, UCKL1, B4GALT2, MICU3, SCTR, SRSF3, RPS11, KLHL34, CBFA2T2,
CLCN3, TMEM87B, RHOT2, PALM2AKAP2, AP2A1, CDC42BPB, ALDH6A1, CUL4B, SEC23A, DEGS1, MREG, CYP2S1, RADIL, KRT17, GOLGB1, NDUFAF2, COL4A5, MPEG1, AQP1, CNTN4, ZNHIT6, TRIM26, SLC67A2, SLC39A6, AKT1S1,
CNTFR, KIF23, LAMB1, EPHB4, CNEP1R1, PBX1, SMYD3, F5, RNF222, SLC15A3, KREMEN2, UCK1, IFNG, STX12, PLAAT5, MAP2K7, ANO6, HJURP, BCAP31, PFN1, ARHGEF17, PSME1, NDN, LRRC10, FPGS,
SAT2, INSRR, UBR1, ALDH5A1, CCNDBP1, LIN54, ZNF687, RMDN3, ZNF513, HIGD1B, MAP4K4, RGS5, SDC3, SENP8, DACT1, LRRC14B, WDR1, SCML4, OR4D5, TADA3, PLAC8, PPFIA1, PIP5KL1, ST8SIA4, STOML2,
DRC10, RPL7, XPO6, S100A4, COL8A2, PDE5A, ZNF664, HERPUD1, MB, CCT4, MORN1, SH2D4A, CYB5R1, MUM1, GIGYF1, LRRC43, CERS5, GPR22, PRDM10, BATF2, PLCB2, MICOS10, HELT, MAPK3, GNB4,
ZEB1, TAF11, TAS2R38, WDFY2, GRIP2, CIB4, EIF1B, OTX2, SYN2, DNASE1L1, MARCHF8, PPM1J, SNTA1, YPEL4, PRRC2C, MEIS3, JAG1, PARG, GPR176, TXNL4B, GFRA3, PIK3R5, RAD50, CLCN1, TMEM225,
MTMR7, IFT54, VGF, PLD4, IST1, PNPT1, KBTBD3, IFT46, ARAP1

Low expression (561):
SYS1, AREG, TLCD4, HHIPL2, SCLY, NR4A1, APPBP2, REEP3, ALAS1, ZNF22, NXNL1, NABP2, KCNK10, GYPC, CYP3A5, TUBG2, RNF180, EIF3B, CTSE, FAM110A, CDC42EP1, PAN3, CBX2, LOX, TAGAP,
EDF1, DHRS11, CCL21, SSU72, CCDC181, THAP1, ASPNAT, RIOK2, SRPX2, FBXL20, CDC42SE1, ABHD16A, XRCC2, BROX, NUP88, EIF3I, IPO13, SASS6, WASHC3, FEM1A, UTP4, UBE2M, ELP2, BKGD, RHEBL1,
EMP3, MRPL36, TSPAN9, RPUSD1, SERPINA1, PRMT2IP, NUDT2, ZFYVE1, HSD17B4, LRRC40, PLPPR5, DERL1, POLE3, ARSK, MTERF4, GDPGP1, CASP16P, POLR2H, LUC7L, ARHGEF18, CD40, E2F1, MELTF, MED27, RAB24,
TCEAL7, C11orf24, RNF114, GPS2, AKAP10, LTV1, ARHGEF2, KMT5B, C6orf62, CCDC77, XCR1, GAMT, PKM, INCA1, MCOLN3, YIPF4, PHF21B, RPAP2, STMN4, DPAGT1, PHB2, DNASE2B, FNDC7, ITGB7, ESM1,
MED29, N4BP2L2, MAP7, MCOLN2, STIM1, SDF2, UBE2I, RTN1, MYOZ1, PHF23, ERLEC1, GLE1, MORC1, YIPF5, ENG, CCDC59, CXCL17, SAV1, MARF1, DNAJC21, CTSA, CNOT10, AZGP1, RFX7, PROZ,
CPLX4, NUDC, FGD2, HSD3B2, NXT1, ARMC7, HINT3, ZNF169, NUDT15, PROC, POLR1G, ECHDC1, FANK1, SERBP1, PCK2, TOR1B, FLCN, DAP3, PAFAH1B2, BLK, BTBD3, EFNA1, TSPYL1, SUGP2, ERBB2,
AIRIM, IGSF3, CETN2, BSND, NDUFB9, NTMT1, MFAP2, TSSK2, USP21, RER1, AVPI1, BTBD6, RNFT1, EDARADD, GNL3, PLCL2, TCL1A, GTF2F2, SLC25A12, AFG2A, SHOC1, BPTF, COMT, LMBR1, VILL,
C10orf53, KCNJ6, RGMB, GPR3, RITA1, TENM4, RNF122, GGT7, ERCC3, AUP1, ZDHHC4, EAF2, ITGAV, SAP18, MCM5, GBP7, FGF9, PADI6, VTI1B, PRKCZ, GTF2E2, SLC36A2, PSMA1, ATP1B1, SERPINA9,
EMC3, ABHD13, CAAP1, MAGEH1, SNX18, CNTROB, PHTF2, BORCS7, RABIF, ATP2A2, SGCE, ZNF143, FBXL8, NNMT, BBLN, NATD1, RNPC3, GPR4, ISCA1, KRIT1, RRH, SMIM3, ZFP28, NOX4, BSPRY,
IKBIP, FBP1, SMPD4, POC1A, TM9SF1, POLE2, ATP6V1B1, RHOBTB3, OXSM, MAK16, MDFI, GAST, XRCC4, PHF14, PSMD4, SRRT, HYAL1, REXO2, B9D2, SERPINA12, POGLUT2, PROKR1, TMEM144, NMI, GABRB2,
RBM11, MYG1, IFFO2, SCN11A, MMADHC, NMD3, G3BP1, MSX2, TAOK1, CILK1, GRIN2B, ISG20, TMEM174, AAR2, TUFT1, SOBP, NAV2, FBP2, C5orf52, KDM3B, PGM5, ISY1-RAB43, SAR1A, CHCHD6, CTDNEP1,
KRT13, KIAA1191, PSMC3IP, TRIB2, LMCD1, RBM45, BLNK, EIF3M, PCDH10, CNNM4, PICALM, SNRNP70, SLC19A3, KLK12, WAC, MYL6B, XXYLT1, CHMP7, CIMAP2, DDX18, MOCS3, PLA2G15, DEGS2, CPSF3, IDNK,
PUM1, FKBP3, MEPCE, LPAR3, IL23A, VGLL4, SBSN, LY6D, FAHD1, QPCT, NEK6, KDM4B, MAFB, RCE1, GNMT, DCAKD, ACSM2A, ZNF644, WDR91, NANS, PLEKHF1, ELOVL3, CA12, ADH7, GATD1,
CLSTN3, TIMMDC1, DYNC1LI1, RARRES1, ARAF, TPK1, SHISA4, MATN2, CDCA3, LRRC42, PNOC, MTMR10, TMEM179B, TIA1, EYA2, PLEKHO2, APOC4, ALDH3A2, XRCC6, ANAPC1, SPTLC1, NAB2, CXXC1, CHAC2, MRPL51,
SIRPB1, PTPN22, RSU1, WDR83, CHN1, ATAD1, KRT79, SQOR, SSR3, FUBP1, RPL14, MAPK7, FAM167B, NOL11, GET3, CD5, PTP4A1, VPS53, FANCD2, B3GNT3, ARHGAP17, VPS37D, SNX11, MAPKAP1, LOXL3,
BMP1, SPATA2L, NLRX1, POFUT3, ZNF410, BCO1, NDUFAF4, DIAPH3, STAMBP, WDR26, SERPINA6, MRPS2, PPME1, SVBP, ASPDH, TRIM60, FAM89A, PCED1B, MPLKIP, EPS8L2, TIMM44, KCNE4, ARF6, JAML, MBNL2,
ASIC4, COL22A1, ZFP36, HSPB7, LENEP, GUSB, COMMD3, SMARCD1, F2RL1, CD86, HRAS, MICAL2, ENOX1, MYF6, ANKRD34C, AAMP, PDZK1IP1, MPRIP, B4GALT6, IDO2, TSLIG3C, RNASEK, CRYBG1, RAB30, ECT2,
GPR34, SH3GL2, FHIP2B, NONO, ZMYND11, TWSG1, PIK3R6, LEFTY1, TBPL1, CDK12, CCKBR, MRPS16, COG2, OTULINL, NBAS, KAT2A, VMA22, PHAF1, CINP, TPT1, CEP57L1, CENPH, DDB2, STARD7, RBM48,
BRI3BP, CERT1, HNF4A, GCLC, SMC5, GCA, TRAFD1, IGF2BP1, GPR26, FAM20B, C3orf62, CA4, RNF121, CREB3, PRSS23, PUM3, C17orf58, ARC, CPT1B, PPM1G, DLX3, ELL, CENPM, MAT2B, POMGNT1,
RSRC1, CWC27, SPRED1, ESCO2, PES1, LINGO1, RHOU, KLHL20, MAP1A, DCTN5, IFI44L, FGB, TAF4, NCK2, TMEM168, TSC22D1, CMAS, TMBIM6, SIRT5, SLC25A35, RAPGEF5, CNNM1, ZNF426, ARMCX2, ADAT1,
BORA, OR4K2, DISC1, VPS37A, ZNF281, P4HA2, VMAC, TIMM17B, PGLYRP1, TRMT10C, NSUN4, R3HDM2, STRA8, LNX2, RNPEPL1, VPS33B, MEDAG, CENPB, PCGF5, TNFRSF17, ELK1, MRPS31, HOXC12, CPT1C, ZBTB33,
CLDN18, FAM53A, MTMR4, IQGAP3, FANCI, SLC3A1, MYH4, NUDT3, ZFAND6, OR1L6, PDC, FKBP1A, SART3, MAST3, KCNK5, HNRNPM, BTBD2, SARM1, LTF, TTC8, CORT, DOCK4, UBR7, CD7, GLYR1,
FOXP3, NUSAP1, ZNF383, STRIP1, RSBN1, MAD2L2, WIPI1, DPH6, TMEM116, STXBP2, ARL16
